calcium ion transmembrane transport via high voltage-gated calcium channel
Rattus norvegicus, Gene Ontology annotations

A process in which a calcium ion is transported from one side of a membrane to the other by means of a high voltage-gated calcium channel.

Identifier: GO:0061577
Parent terms: is a calcium ion transmembrane transport
Aspect: biological process
Evidence codes: IDA direct assay; IEA electronic annotation; IMP mutant phenotype; ISO sequence orthology; ISS sequence or structural similarity

Genes annotated directly (3):
- Cacna2d1 (calcium voltage-gated channel auxiliary subunit alpha2delta 1): involved in, IDA PMID:25527503
- Cacnb3 (calcium voltage-gated channel auxiliary subunit beta 3): involved in, IDA PMID:15170217; IDA PMID:25527503
- Cacna1c (calcium voltage-gated channel subunit alpha1 C): involved in, IDA PMID:15170217; IMP PMID:18562674; IDA PMID:27905406; ISS; 2 more
